negative regulation of multicellular organismal process (GO:0051241)
Caenorhabditis elegans, WormEnrichr library GO Biological Process AutoRIF Predicted zscore

Set type: genes predicted for the term from their co-expression with genes already linked to it

Genes (200):
abi-1, acs-13, aka-1, apx-1, ari-1.4, ari-2, B0261.7, bath-40, C01F1.6, C01G8.1, C04B4.2, C06A5.8, C08F8.3, C18F10.7, C27C12.3, C27D8.4, C27D9.1, C48B4.11, C50B6.3, C50E3.5, cbd-1, cdc-48.1, ced-3, cey-2, cey-3,
cgh-1, chl-1, com-1, cpb-3, cpg-1, cpna-3, crml-1, cyb-2.1, cyb-2.2, dab-1, dagl-2, daz-1, deps-1, dgtr-1, dhs-1, dnj-5, edc-3, egg-1, egg-2, egg-3, egg-4, eif-2A, ent-5, F02E8.4, F18A1.7,
F19B10.5, F22E5.17, F23D12.2, F31F6.1, F31F6.2, F33E11.3, F33G12.3, F35G2.1, F40F8.11, F41G3.6, F54D10.7, F55A11.7, F56C9.10, F56C9.3, F56C9.6, F59A3.12, fsn-1, gei-14, gei-17, gex-5, gla-3, gld-3, gldi-2, gldi-5, gln-5,
glp-1, gon-14, gpd-1, gras-1, gtf-2E1, gyg-2, haps-1, har-2, hop-1, hrdl-1, hrpk-1, hxk-1, ifet-1, ikke-1, ima-1, ima-2, inx-14, inx-22, K07H8.2, K09E3.7, larp-5, lem-4, lex-1, lmd-3, lotr-1,
lst-4, marc-3, meg-1, meg-2, meg-3, meg-4, memi-1, memi-3, mes-1, mex-1, mex-5, mex-6, mina-1, mip-2, mom-2, mre-11, mtm-6, nasp-2, neg-1, nemp-1, npp-22, npp-9, num-1, oma-2, ooc-3,
oops-1, orc-1, osgn-1, osta-3, pak-2, pgap-1, pgm-3, phf-30, picc-1, plk-1, polh-1, pos-1, ptr-2, puf-11, puf-3, puf-5, puf-6, puf-7, pup-2, R04D3.3, rcor-1, rde-3, rev-3, rml-1, rnp-8,
rskn-1, samp-1, set-14, sip-1, skr-17, slfl-5, spn-4, sqv-5, sqv-7, srgp-1, suco-1, sumv-1, sun-1, syp-4, T05F1.2, T09F3.2, T13F2.6, T21B10.3, T22D1.5, T23B12.6, T24H10.4, tbp-1, tbx-36, tcab-1, trcs-1,
trcs-2, tsp-12, uba-1, ubxn-6, ucp-4, usip-1, W03C9.2, W05F2.3, W06B4.1, wago-1, wdr-4, wdr-5.3, wee-1.3, xnd-1, Y18D10A.11, Y39E4B.5, Y41E3.1, Y45G5AM.9, zer-1, zhp-4, zif-1, zipt-7.1, ZK616.5, ZK973.1, zyg-11
